CDP phosphatase activity
Sus scrofa, Gene Ontology annotations

Catalysis of the reaction: CDP + H2O = CMP + phosphate.

Identifier: GO:0036384
Synonyms: CDPase activity; cytidine diphosphatase activity; cytidine-diphosphatase activity
Parent terms: is a nucleoside diphosphate phosphatase activity
Aspect: molecular function
Evidence codes: IEA electronic annotation; ISS sequence or structural similarity

Genes annotated directly (2):
- ENTPD4 (ectonucleoside triphosphate diphosphohydrolase 4): enables, IEA
- ENTPD1 (ectonucleoside triphosphate diphosphohydrolase 1): enables, ISS; IEA
